Organism: Rattus norvegicus
Source: Alliance of Genome Resources disease annotations
Evidence codes: IEA electronic annotation

Associated genes (1):
- Reln (reelin): implicated via orthology, IEA based on RELN (Hsa)

Disease: familial temporal lobe epilepsy 7
A temporal lobe epilepsy characterized by autosomal dominant inheritance of focal seizures with prominent auditory symptoms and that has material basis in heterozygous mutation in the RELN gene on chromosome 7q22.
Identifier: DOID:0060751
Synonyms: ETL7
Parent terms: is a autosomal dominant disease; is a temporal lobe epilepsy
